# alpha-tubulin binding (GO:0043014)

Organism: Rattus norvegicus
Source: miEAA, GO Annotations indirect mature

microRNAs (2):
rno-miR-1-3p, rno-miR-181a-5p
